Organism: Homo sapiens
Source: Gene Ontology annotations
Aspect: cellular component
Evidence codes: IBA biological aspect of ancestor; IDA direct assay; IEA electronic annotation; IPI physical interaction; ISS sequence or structural similarity

Genes annotated directly (8):
- CARD8 (caspase recruitment domain family member 8): part of, IDA PMID:15030775; IBA
- CASP1 (caspase 1): part of, IDA PMID:15030775; IPI PMID:29255148; IBA
- DDX3X (DEAD-box helicase 3 X-linked): part of, ISS
- DHX33 (DEAH-box helicase 33): part of, IDA PMID:23871209
- GSDMD (gasdermin D): part of, ISS; IBA; IEA
- NLRP1 (NLR family pyrin domain containing 1): part of, IBA
- NLRP3 (NLR family pyrin domain containing 3): part of, IDA PMID:15030775; IDA PMID:16407889; IPI PMID:29255148; IDA PMID:36442502; 2 more
- PYCARD (PYD and CARD domain containing): part of, IDA PMID:15030775; IPI PMID:29255148; IBA

GO term: NLRP3 inflammasome complex
An inflammasome complex that consists of three components, NLRP3 (NALP3), PYCARD and caspase-1. It is activated upon exposure to whole pathogens, as well as a number of structurally diverse pathogen- and danger-associated molecular patterns (PAMPs and DAMPs) and environmental irritants. Whole pathogens demonstrated to activate the NLRP3 inflammasome complex include the fungi Candida albicans and Saccharomyces cerevisiae, bacteria that produce pore-forming toxins, including Listeria monocytogenes and Staphylococcus aureus, and viruses such as Sendai virus, adenovirus, and influenza virus.
Identifier: GO:0072559
Synonyms: NALP3 inflammasome complex
Parent terms: is a canonical inflammasome complex
